Organism: Homo sapiens
Source: Enrichr library PFOCR Pathways 2023
Set type: genes read from a pathway figure of a published paper
Resource: https://pfocr.wikipathways.org/

Genes (10):
- ACE2 (angiotensin converting enzyme 2)
- ADAMTS1 (ADAM metallopeptidase with thrombospondin type 1 motif 1)
- BST2 (bone marrow stromal cell antigen 2)
- CXCL10 (C-X-C motif chemokine ligand 10)
- FURIN (furin, paired basic amino acid cleaving enzyme)
- IL10 (interleukin 10)
- RNASEL (ribonuclease L)
- STAT1 (signal transducer and activator of transcription 1)
- STAT2 (signal transducer and activator of transcription 2)
- TMPRSS2 (transmembrane serine protease 2)

Gene set: PMC7820501 F4
Study: PMC7820501
